Organism: Rattus norvegicus
Source: Reactome, Enrichment Map gene sets
Note: members projected from human orthologs

Genes (9):
- Kcnn1 (potassium calcium-activated channel subfamily N member 1)
- Kcnmb2 (potassium calcium-activated channel subfamily M regulatory beta subunit 2)
- Kcnmb1 (potassium calcium-activated channel subfamily M regulatory beta subunit 1)
- Kcnn4 (potassium calcium-activated channel subfamily N member 4)
- Kcnmb3 (potassium calcium-activated channel subfamily M regulatory beta subunit 3)
- Kcnn3 (potassium calcium-activated channel subfamily N member 3)
- Kcnma1 (potassium calcium-activated channel subfamily M alpha 1)
- Kcnmb4 (potassium calcium-activated channel subfamily M regulatory beta subunit 4)
- Kcnn2 (potassium calcium-activated channel subfamily N member 2)

Pathway: Ca activated K+ channels
Identifier: 10185923
